# hyalurononglucosaminidase activity

Organism: Xenopus tropicalis
Source: Gene Ontology annotations
Aspect: molecular function
Evidence codes: IBA biological aspect of ancestor; IEA electronic annotation

Catalysis of the random hydrolysis of (1->4) linkages between N-acetyl-beta-D-glucosamine and D-glucuronate residues in hyaluronate.

Genes annotated directly (1):
- spam1 (sperm adhesion molecule 1 (PH-20 hyaluronidase, zona pellucida binding)): enables, IEA; IBA

Genes annotated directly: enables, IEA (6):
cemip, cemip2, hyal1, hyal2, hyal4, LOC100491930

Identifier: GO:0004415
Synonyms: hyaluronoglucosaminidase activity
Parent terms: is a hexosaminidase activity
